Compound: CARZENIDE
Species: Homo sapiens
Database: Probes & Drugs

Targets (20):
- 1272966: biochemical pActivity 6.15
- AMPC: biochemical pActivity 4.05
- CA: biochemical pActivity 6.36; cellular pActivity 6.36
- CA1 (carbonic anhydrase 1): inhibitor; biochemical pActivity 5.06
- CA12 (carbonic anhydrase 12): inhibitor; biochemical pActivity 7.47
- CA14 (carbonic anhydrase 14): inhibitor; biochemical pActivity 6.11
- CA15: biochemical pActivity 5.33
- CA2 (carbonic anhydrase 2): inhibitor; biochemical pActivity 6.88; cellular pActivity 6.05
- CA3 (carbonic anhydrase 3): biochemical pActivity 4.95
- CA4 (carbonic anhydrase 4): biochemical pActivity 7.07
- CA5A (carbonic anhydrase 5A): biochemical pActivity 5.58
- CA5B (carbonic anhydrase 5B): biochemical pActivity 5.81
- CA6 (carbonic anhydrase 6): inhibitor; biochemical pActivity 6.05
- CA7 (carbonic anhydrase 7): biochemical pActivity 7.28
- CA9 (carbonic anhydrase 9): inhibitor; biochemical pActivity 7.58
- CAN2: biochemical pActivity 6.32
- CYNT: biochemical pActivity 5.97
- MTCA1: biochemical pActivity 5.09
- MTCA2: biochemical pActivity 4.41
- NCE103: biochemical pActivity 4.84
